Gene group: Actin related protein 2/3 complex subunits (ARPC)
Species: Homo sapiens
Database: HGNC gene groups
Description: References: PMID:9230079.
Identifier: HGNC group 39

Members (9):
ACTR2, ACTR3, ARPC1A, ARPC1B, ARPC2, ARPC3, ARPC4, ARPC5, ARPC5L
